Neonatal Abstinence Syndrome
Homo sapiens, Harmonizome dataset DisGeNET Gene-Disease Associations

A withdrawal disorder that is characterized by a group of problems that occur in a newborn who was exposed to addictive illegal or prescription drugs while in the mother's womb or postnatally following the discontinuance of drug treatment. (Human Disease Ontology, DOID_9828)

Link: https://www.disgenet.org/browser/0/1/0/C0027609
Set type: disease
Association: gene-disease associations curated from genetic association studies
Measurement: genetic association by data aggregation from genome-wide association and other genetic association studies

Genes (9):
- ABCB1 (ATP binding cassette subfamily B member 1)
- OPRK1 (opioid receptor kappa 1)
- PNOC (prepronociceptin)
- CYP2B6 (cytochrome P450 family 2 subfamily B member 6)
- OPRM1 (opioid receptor mu 1)
- BDNF (brain derived neurotrophic factor)
- INSRR (insulin receptor related receptor)
- COMT (catechol-O-methyltransferase)
- NUCB2 (nucleobindin 2)
